Organism: Caenorhabditis elegans
Source: WormBase phenotype annotations

Genes whose perturbation gives this phenotype (128):
- 21ur-14233 (ncRNA): (allele) WBPaper00043908
- acd-2 (DEgenerin Like): (allele) WBPaper00043908
- acr-10 (AcetylCholine Receptor): (allele) WBPaper00043908
- acr-11 (AcetylCholine Receptor): (allele) WBPaper00043908
- acr-15 (Acetylcholine receptor subunit alpha-type acr-15): (allele) WBPaper00043908
- acr-18 (AcetylCholine Receptor): (allele) WBPaper00043908
- acr-19 (AcetylCholine Receptor): (allele) WBPaper00043908
- acr-2 (Acetylcholine receptor subunit beta-type acr-2): (allele) WBPaper00043908
- acr-21 (AcetylCholine Receptor): (allele) WBPaper00043908
- acr-3 (Acetylcholine receptor subunit beta-type acr-3): (allele) WBPaper00043908
- acr-6 (AcetylCholine Receptor): (allele) WBPaper00043908
- acr-9 (AcetylCholine Receptor): (allele) WBPaper00043908
- bas-1 (Aromatic-L-amino-acid decarboxylase): (allele) WBPaper00043908
- basl-1 (Aromatic-L-amino-acid decarboxylase): (allele) WBPaper00043908
- C02D4.9 (ncRNA): (allele) WBPaper00043908
- C15C8.6 (Serpentine Receptor, class Z): (allele) WBPaper00043908
- C15C8.8 (uncharacterized protein): (allele) WBPaper00043908
- C27H5.10 (ncRNA): (allele) WBPaper00043908
- C27H5.9 (ncRNA): (allele) WBPaper00043908
- cat-4 (GTP cyclohydrolase 1): (allele) WBPaper00043908
- daf-5 (Ski protein homolog): (allele) WBPaper00043908
- daf-7 (Dauer larva development regulatory growth factor daf-7): (allele) WBPaper00043908
- dat-1 (Sodium-dependent dopamine transporter): (allele) WBPaper00043908
- del-1 (Amiloride-sensitive sodium channel subunit alpha;Degenerin del-1): (allele) WBPaper00043908
- del-4 (Amiloride-sensitive sodium channel): (allele) WBPaper00043908
- del-7 (Acid-sensing ion channel 1-like): (allele) WBPaper00043908
- del-9 (DEgenerin Like): (allele) WBPaper00043908
- delm-1 (DEgenerin Linked to Mechanosensation): (allele) WBPaper00043908
- delm-2 (DEgenerin Linked to Mechanosensation): (allele) WBPaper00043908
- dgk-1 (Diacylglycerol kinase): (allele) WBPaper00050964
- dnc-1 (Dynactin subunit 1;Dynein associated protein domain-containing protein): (allele) WBPaper00043908
- dpy-20 (Protein dumpy-20): (allele) WBPaper00043908
- eat-16 (RGS domain-containing protein;Regulator of G-protein signaling 7): (allele) WBPaper00043908
- eat-4 (Major facilitator superfamily (MFS) profile domain-containing protein;putative vesicular glutamate transporter eat-4): (allele) WBPaper00005349
- egas-2 (EGF-like domain-containing protein): (allele) WBPaper00043908
- egas-3 (EGF-like domain-containing protein): (allele) WBPaper00043908
- egl-2 (Potassium voltage-gated channel protein eag): (allele) WBPaper00043908
- egl-30 (Guanine nucleotide-binding protein subunit alpha): (allele) WBPaper00043908
- egl-36 (Potassium voltage-gated channel protein egl-36): (allele) WBPaper00043908
- egl-40: (allele) WBPaper00043908
- egl-44 (TEA domain-containing protein;Transcription enhancer factor-like protein egl-44): (allele) WBPaper00043908
- egl-9 (Hypoxia-inducible factor prolyl hydroxylase): (allele) WBPaper00043908
- flp-10 (FMRF-Like Peptide): (allele) WBPaper00043908
- flp-11 (SPLDEEDFAPESPLQ-amide): (allele) WBPaper00043908
- flp-16 (GQTFVRF-amide): (allele) WBPaper00043908
- flp-17 (FMRF-Like Peptide): (allele) WBPaper00043908
- flp-18 (SVPGVLRF-amide 3): (allele) WBPaper00043908
- flp-19 (WANQVRF-amide): (allele) WBPaper00043908
- flp-28 (FMRF-Like Peptide): (allele) WBPaper00043908
- flp-3 (TPLGTMRF-amide): (allele) WBPaper00043908
- flp-33 (FMRF-Like Peptide): (allele) WBPaper00043908
- flp-6 (QQDSEVEREMM): (allele) WBPaper00043908
- flp-9 (KPSFVRF-amide 2): (allele) WBPaper00043908
- gar-2 (G-protein coupled receptors family 1 profile domain-containing protein;Muscarinic acetylcholine receptor gar-2): (allele) WBPaper00043908
- gon-2 (LSDAT_euk domain-containing protein;Transient receptor potential channel): (allele) WBPaper00043908
- gpa-1 (Guanine nucleotide-binding protein alpha-1 subunit): (allele) WBPaper00043908
- gpa-10 (Guanine nucleotide-binding protein alpha-10 subunit): (allele) WBPaper00043908
- gpa-11 (Guanine nucleotide-binding protein alpha-11 subunit): (allele) WBPaper00043908
- gpa-13 (Guanine nucleotide-binding protein alpha-13 subunit): (allele) WBPaper00043908
- gpa-14 (Guanine nucleotide-binding protein alpha-14 subunit): (allele) WBPaper00043908
- gpa-15 (Guanine nucleotide-binding protein alpha-15 subunit): (allele) WBPaper00043908
- gpa-16 (Guanine nucleotide-binding protein alpha-16 subunit): (allele) WBPaper00043908
- gpa-3 (Guanine nucleotide-binding protein alpha-3 subunit): (allele) WBPaper00043908
- gpa-4 (Guanine nucleotide-binding protein alpha-4 subunit): (allele) WBPaper00043908
- gpa-7 (Guanine nucleotide-binding protein alpha-7 subunit): (allele) WBPaper00043908
- gpa-8 (Guanine nucleotide-binding protein alpha-8 subunit): (allele) WBPaper00043908
- gsa-1 (Guanine nucleotide-binding protein G(s) subunit alpha): (allele) WBPaper00050964
- ins-16 (INSulin related): (allele) WBPaper00043908
- ins-18 (INSulin related): (allele) WBPaper00043908
- ins-2 (putative insulin-like peptide beta-type 2): (allele) WBPaper00043908
- ins-3 (putative insulin-like peptide beta-type 3): (allele) WBPaper00043908
- K11G12.9 (ncRNA): (allele) WBPaper00043908
- kin-2 (cAMP-dependent protein kinase regulatory subunit): (allele) WBPaper00050964
- lov-1 (Location of vulva defective 1): (allele) WBPaper00043908
- M01A10.7 (ncRNA): (allele) WBPaper00043908
- mod-1 (Serotonin-gated chloride channel mod-1): (allele) WBPaper00043908
- nlp-12 (Neuropeptide-Like Protein): (allele) WBPaper00043908
- nlp-14 (Neuropeptide-Like Protein): (allele) WBPaper00043908
- nlp-15 (Neuropeptide-Like Protein): (allele) WBPaper00043908
- nlp-17 (Neuropeptide-Like Protein): (allele) WBPaper00043908
- nlp-18 (Neuropeptide-Like Protein): (allele) WBPaper00043908
- nlp-2 (Neuropeptide-Like Protein): (allele) WBPaper00043908
- nlp-20 (Neuropeptide-Like Protein): (allele) WBPaper00043908
- nlp-8 (SFDRMGGTEFGLM): (allele) WBPaper00043908
- nmr-1 (LITAF domain-containing protein): (allele) WBPaper00004836
- nsun-1 (26S rRNA (cytosine-C(5))-methyltransferase nsun-1): (RNAi) WBPaper00060738
- ocr-3 (Ion transport domain-containing protein): (allele) WBPaper00043908
- ocrl-1 (Rho-GAP domain-containing protein): (allele) WBPaper00043908
- pdl-1 (Phosphodiesterase delta-like protein): (allele) WBPaper00043908
- sdha-2 (Succinate dehydrogenase): (RNAi) WBPaper00062017
- sem-4 (Spalt-like protein sem-4): (allele) WBPaper00043908
- ser-1 (G-protein coupled receptors family 1 profile domain-containing protein): (allele) WBPaper00043908
- ser-2 (G-protein coupled receptors family 1 profile domain-containing protein;Tyramine receptor Ser-2): (allele) WBPaper00043908
- ser-4 (G-protein coupled receptors family 1 profile domain-containing protein): (allele) WBPaper00043908
- ser-5 (G-protein coupled receptors family 1 profile domain-containing protein): (allele) WBPaper00043908
- ser-6 (G-protein coupled receptors family 1 profile domain-containing protein): (allele) WBPaper00043908
- ser-7 (G-protein coupled receptors family 1 profile domain-containing protein): (allele) WBPaper00043908
- snf-1 (Sodium: Neurotransmitter symporter Family): (allele) WBPaper00043908
- snf-2 (Transporter): (allele) WBPaper00043908
- snf-4 (pseudo): (allele) WBPaper00043908
- snf-7 (Transporter): (allele) WBPaper00043908
- snf-9 (Sodium-dependent nutrient amino acid transporter 1): (allele) WBPaper00043908
- sup-9 (Two pore potassium channel protein sup-9): (allele) WBPaper00043908
- syg-1 (Ig-like domain-containing protein;Synaptogenesis protein syg-1): (allele) WBPaper00043908
- T01B6.1 (uncharacterized protein): (allele) WBPaper00043908
- T10A3.2 (ncRNA): (allele) WBPaper00043908
- T10A3.5 (ncRNA): (allele) WBPaper00043908
- T19A6.1 (PQ-loop repeat-containing protein 1): (allele) WBPaper00043908
- T19C4.12 (ncRNA): (allele) WBPaper00043908
- T19C4.17 (ncRNA): (allele) WBPaper00043908
- T19C4.19 (ncRNA): (allele) WBPaper00043908
- T19C4.5 (GLOBIN domain-containing protein): (allele) WBPaper00043908
- T19C4.t1 (tRNA-Leu): (allele) WBPaper00043908
- tdc-1 (Tyrosine decarboxylase): (allele) WBPaper00043908
- tom-1 (Lethal giant larvae homologue 2 domain-containing protein;V-SNARE coiled-coil homology domain-containing protein): (allele) WBPaper00043908
- tph-1 (Biopterin-dependent aromatic amino acid hydroxylase family profile domain-containing protein): (allele) WBPaper00043908
- trp-2 (Transient receptor ion channel domain-containing protein): (allele) WBPaper00043908
- trpl-5 (Ion_trans domain-containing protein): (allele) WBPaper00043908
- twk-7 (TWiK family of potassium channels protein 7): (allele) WBPaper00050964
- unc-10 (Rab-3-interacting molecule unc-10): (allele) WBPaper00043908
- unc-105 (Degenerin-like protein unc-105): (allele) WBPaper00043908
- unc-118: (allele) WBPaper00043908
- unc-2 (Voltage-dependent calcium channel type A subunit alpha-1): (allele) WBPaper00043908
- unc-29 (Acetylcholine receptor subunit beta-type unc-29): (allele) WBPaper00043908
- W07E11.1 (glutamate synthase (NADH)): (allele) WBPaper00043908
- W07E6.5 (G_PROTEIN_RECEP_F2_4 domain-containing protein): (RNAi) WBPaper00060738
- ZK1010.t1 (tRNA-Ser): (allele) WBPaper00043908
- ZK1290.18 (ncRNA): (allele) WBPaper00043908

Phenotype: forward locomotion increased
Animals spend more time in forward locomotion, compared to control animals.
Identifier: WBPhenotype:0002346
Parent terms: is a forward locomotion variant
